# Lymphoblastoid BTO:0000773 X126.126 HM30.GM12878

Organism: Homo sapiens
Source: Enrichr library ProteomicsDB 2020
Set type: proteins with high abundance in a cell line or tissue by mass spectrometry
Resource: https://www.proteomicsdb.org/

Genes (471):
AARS2 ABCB10 ACADS ACAP1 ACBD6 ACOX3 ACSL1 ACTR1A ACY3 ADAT1 AGTPBP1 AHDC1 AIDA AKAP8 ALDH4A1 ALKBH4 ALKBH5 AP1M1 AP1S2 AP2S1 AP5Z1 APOBEC3B APOL2 ARC ARHGAP10
ARHGAP17 ARHGAP39 ARID3A ARSB ASCC3 ASH2L ATG3 ATM ATRIP AUP1 AURKAIP1 B3GAT3 BAG1 BARD1 BATF BCOR BECN1 BET1L BLNK BLOC1S2 BLOC1S3 BLTP3A BPGM BRCC3 BTK
BTLA BUD13 BYSL C11orf68 C2orf69 CAB39 CAMKK2 CARM1 CASZ1 CBFA2T2 CCAR1 CCDC167 CCDC61 CCDC88A CCND2 CCNDBP1 CD226 CD2BP2 CD80 CDC5L CDC73 CDK13 CDK2 CDKAL1 CENPB
CENPM CEP55 CERS4 CHAF1A CHAMP1 CLASRP CLCN7 CLCNKB CLN6 CLPP CNOT1 CNP COG2 COG6 COMMD6 COPG1 COPS6 CPOX CSNK1A1 CSPP1 CSTF1 CUL2 CWF19L2 CYP7B1 CYSTM1
CYTIP DAXX DBR1 DCK DDX41 DDX54 DDX60 DEF6 DESI1 DHCR7 DHODH DIP2B DMAC2L DNAJC13 DNAJC17 DOCK10 DOCK8 DOK3 DPH5 DPP9 DRG2 DTD1 EAF1 ECHDC1 EDF1
EEA1 EEF1E1 EIF1AD EIF2AK2 EIF2D EIF3C EIF4E2 ELMO2 ELOA EMC1 EMC7 EMSY ENPP4 ENY2 EPB41L2 EPC1 ERAP1 ETNK1 EVI5 EXD2 EXOC1 EXOSC1 F10 FAAP100 FABP3
FADD FAH FASTKD2 FBXO11 FBXO7 FCER1G FKBP11 FKBP15 FKBP8 FNTA FUCA1 FUT8 GATC GBP4 GFM1 GHDC GNPAT GNPDA2 GPHN GRK2 GRPEL1 GTF2IRD1 GTF3C2 GTPBP1 GTPBP6
HAAO HAUS7 HK2 HLA-DMB HLA-DOA HLA-DPA1 HLA-DPB1 HNRNPUL1 HOMER2 HPS3 HS2ST1 HSH2D HUWE1 IAH1 ICMT IFI35 IFI44L IFIH1 IGHG3 IL2RG IL3RA INIP IPO11 IRF7 ISY1
ITGB1BP1 ITGB8 KCMF1 KCNAB2 KDM6A KGD4 KIFC1 KLF16 LAMTOR1 LARP6 LATS1 LMTK2 LSM14A LSM6 LUC7L3 LYRM2 LYSMD2 LYST MANSC1 MAP4K2 MBD2 MEA1 MED27 MED4 METTL17
MKNK2 MLEC MLLT1 MPC1 MPV17 MRPL20 MRPL22 MRPL24 MRPL28 MRPL45 MRPS16 MRPS17 MRPS26 MTFMT MTFP1 MTO1 MYO1E NAA40 NAB2 NACC1 NBAS NCAPG NCLN NDC1 NDE1
NDEL1 NDRG3 NDUFA6 NDUFB3 NDUFB7 NDUFS7 NDUFV3 NELFA NELFCD NIFK NLRP2 NOB1 NOMO1 NRBF2 NRDC NSMAF NSMCE1 NSUN2 NT5C NUDT16 NUMB NXT1 OGT OPA3 ORMDL3
OS9 PAF1 PAFAH1B1 PAG1 PAN3 PARP2 PARP9 PDCD11 PDE6D PEX19 PEX3 PFKFB4 PHF12 PHF21A PHKG2 PIGT PIGU PIK3R6 PKD1 PLEKHF1 PLXNA2 PMS2 PNPLA4 POGLUT1 POLA1
POLI POLR2B POLR2E PPCDC PPFIBP2 PPP2R2D PPP6C PPP6R2 PRKAB1 PRKCD PRPF31 PRPF39 PRPSAP2 PSD3 PSMD13 PSMG2 PTBP3 PTCD3 PTGES2 PTPA PTPRCAP PUDP QRICH1 RAB11FIP4 RAB13
RAB24 RAB3A RABGAP1L RAD1 RAD9A RANBP3 RB1 RBBP9 RBM42 REPS1 REST RETSAT RGL2 RIGI RINT1 RIPK3 RNASEH1 RNASEH2B RNF25 RPIA RPL26L1 SAAL1 SAMD9L SAP30BP SCPEP1
SELENOS SENP6 SESN2 SETD3 SH3KBP1 SHARPIN SIGMAR1 SIK2 SIT1 SKIC2 SLAIN2 SLC12A6 SLC1A1 SLC25A22 SLC35B2 SLC7A11 SLFN13 SLFN5 SMARCA4 SMC1A SMC4 SNRNP200 SNRNP27 SNX1 SNX14
SNX20 SNX5 SOS2 SP100 SPCS2 SPN SPP2 SRBD1 SREBF2 SSNA1 SSU72 STAG2 STAM2 STAMBPL1 STARD13 STAT6 STAU1 STAU2 STK17B STRBP STX10 SUN1 SUPT5H SVIP TAF12
TARS2 TBC1D2B TBK1 TBPL1 TBX3 THG1L THOC2 TIMM17A TIMM44 TMCC3 TMCO1 TMED5 TMEM143 TMEM230 TMOD1 TMOD2 TMUB1 TNFAIP2 TNFRSF13C TNRC18 TNRC6C TOR1B TP53RK TPCN1 TRERF1
TRIM22 TRPC1 TSG101 TSLIG1 TTC21B TUT1 TXNL4A UBA5 UBA6 UBE2D2 UBE2G2 UBE2L6 UBE2R2 UBL4A UBLCP1 UBN1 UBR1 UBXN7 UHRF2 USP18 USP4 USP40 UVRAG VAC14 VAMP8
VAV1 VMA12 VPS45 VPS4A VRK2 VWA5B1 WDFY4 WIPI2 XIAP XIRP1 YIPF4 YLPM1 ZBTB2 ZC3H7B ZC3HC1 ZCRB1 ZDHHC20 ZFYVE26 ZMPSTE24 ZNF800 ZW10
